# Frontotemporal Dementia and/or Amyotrophic Lateral Sclerosis-5

Organism: Homo sapiens
Source: Rat Genome Database disease ontology annotations
Evidence codes: IAGP association of genotype and phenotype

Genes annotated directly (1):
- CCNF (cyclin F): IAGP from ClinVar; IAGP from OMIM; IAGP from ClinVar PMID:25741868

Identifier: DOID:9005996
Synonyms: FTDALS5
Parent terms: is a Frontotemporal Dementia and/or Amyotrophic Lateral Sclerosis
